congenital muscular dystrophy-dystroglycanopathy type A2
Xenopus laevis, Alliance of Genome Resources disease annotations

A congenital muscular dystrophy-dystroglycanopathy type A that has material basis in homozygous or compound heterozygous mutation in POMT2 on 14q24.3.

Identifier: DOID:0111240
Synonyms: congenital muscular dystrophy-dystroglycanopathy with brain and eye anomalies, type A2; MDDGA2; muscular dystrophy-dystroglycanopathy (congenital with brain and eye anomalies), type A, 2; Walker-Warburg syndrome or muscle-eye-brain disease, POMT2-related
Parent terms: is a congenital muscular dystrophy-dystroglycanopathy type A
Evidence codes: IEA electronic annotation

Associated genes (1):
- pomt2.L (protein-O-mannosyltransferase 2 L homeolog): implicated via orthology, IEA based on POMT2 (Hsa)
